Curated Gene Ontology annotations of one organism
Evidence codes: ISS sequence or structural similarity

endoplasmic reticulum membrane (cellular component, GO:0005789)
- SBE (Sarpagan bridge enzyme): located in, ISS

Organism: Gelsemium sempervirens
